Organism: Mus musculus
Source: Mouse Genome Informatics, Mammalian Phenotype annotations of single-gene genotypes

Genes whose perturbation gives this phenotype (10):
- Fgfr2 (fibroblast growth factor receptor 2): Fgfr2<tm4Lni>/Fgfr2<+> PMID:15316116
- Edar (ectodysplasin-A receptor): Edar<dl>/Edar<dl> PMID:5361555; Edar<Dl-slk>/Edar<+> PMID:270322; Edar<Dl-slk>/Edar<Dl-slk> PMID:544312
- Eda (ectodysplasin-A): Eda<Ta-6J>/Y PMID:14506134; Eda<Ta>/Y PMID:5893447
- Bmp7 (bone morphogenetic protein 7): Bmp7<tm1.2Dgra>/Bmp7<tm1.2Dgra> PMID:19127565
- Lrp6 (low density lipoprotein receptor-related protein 6): Lrp6<Cd>/Lrp6<Cd> PMID:5893447
- Pax9 (paired box 9): Pax9<tm1Hpt>/Pax9<tm1Hpt> PMID:16236760; Pax9<tm1Hpt>/Pax9<tm1Rbal> PMID:16236760
- Dmp1 (dentin matrix protein 1): Dmp1<tm1Mis>/Dmp1<tm1Mis> PMID:14966118
- Src (src proto-oncogene, non-receptor tyrosine kinase): Src<inl>/Src<inl> PMID:26464974
- Nkx2-3 (NK2 homeobox 3): Nkx2-3<tm1Rph>/Nkx2-3<tm1Rph> PMID:12141427
- Edaradd (EDAR associated via death domain): Edaradd<cr>/Edaradd<cr> PMID:5893447

Further genes annotated to more specific terms (5):
Wnt10a, Lef1, Msx1, Traf6, am3

Phenotype: decreased molar number
reduction in the number of the most posterior teeth located on either side of the jaw, and characterized by a large crown and broad chewing surface
Identifier: MP:0006400
Synonyms: reduced molar number; reduced number of molars
Parent terms: is a abnormal molar morphology; is a decreased tooth number
Child terms with annotated genes: absent molars (7)
